# neutrophil activation

Organism: Canis lupus familiaris
Source: Gene Ontology annotations
Aspect: biological process
Evidence codes: IBA biological aspect of ancestor; IEA electronic annotation

The change in morphology and behavior of a neutrophil resulting from exposure to a cytokine, chemokine, cellular ligand, or soluble factor.

Genes annotated directly (1):
- IL15 (interleukin 15): involved in, IBA; IEA

Genes annotated directly: involved in, IEA (13):
- CTSG (cathepsin G)
- CXCL13 (C-X-C motif chemokine ligand 13)
- A0A8I3MUT0
- PPBP (pro-platelet basic protein (chemokine (C-X-C motif) ligand 7))
- KMT2E (lysine methyltransferase 2E (inactive))
- PRKCD (protein kinase C delta)
- CXCL10 (C-X-C motif chemokine ligand 10)
- LOC106557449 (alveolar macrophage chemotactic factor-like)
- PRG3 (proteoglycan 3, pro eosinophil major basic protein 2)
- CXCL8 (C-X-C motif chemokine ligand 8)
- TRAF3IP2 (TRAF3 interacting protein 2)
- ANXA1 (annexin A1)
- F2RL1 (F2R like trypsin receptor 1)

Further genes annotated to more specific terms (8):
SYK, FCER1G, STXBP3, STXBP2, ANXA3, TYROBP, DNASE1, DNASE1L3

Identifier: GO:0042119
Parent terms: is a granulocyte activation
Child terms with annotated genes: neutrophil activation involved in immune response (8)
